# lactate metabolic process

Organism: Saccharomyces cerevisiae S288C
Source: Gene Ontology annotations
Aspect: biological process
Evidence codes: IBA biological aspect of ancestor; IEA electronic annotation; IMP mutant phenotype

The chemical reactions and pathways involving lactate, the anion of lactic acid.

Genes annotated directly (4):
- CYB2 (L-lactate dehydrogenase (cytochrome)): involved in, IMP PMID:8492799; IBA
- DLD1 (D-lactate dehydrogenase): involved in, IEA
- DLD2 (D-lactate dehydrogenase): involved in, IEA
- DLD3 (D-lactate dehydrogenase): involved in, IEA

Further genes annotated to more specific terms (28):
ADH1, ADH2, ADH3, ADH4, ADH5, ALD2, ALD4, ALD5, ALD6, CDC19, ENO1, ENO2, FBA1, FBP1, GLK1, GPM1, HXK1, HXK2, PDC1, PDC5, PDC6, PGI1, PGK1, PYK2, TDH1,
TDH2, TDH3, TPI1

Identifier: GO:0006089
Synonyms: 2-hydroxypropanoate metabolic process; 2-hydroxypropanoate metabolism; alpha-hydroxypropionate metabolic process; alpha-hydroxypropionate metabolism; lactate metabolism
Parent terms: is a monocarboxylic acid metabolic process
Child terms with annotated genes: lactate biosynthetic process (1); bifid shunt (28); lactate catabolic process (2)
